negative regulation of chemokine (C-X-C motif) ligand 9 production (GO:0035395)
Mus musculus, miEAA, GO Annotations indirect mature

microRNAs (14):
mmu-miR-1199-5p, mmu-miR-297b-3p, mmu-miR-329-3p, mmu-miR-362-3p, mmu-miR-466a-3p, mmu-miR-466d-3p, mmu-miR-466e-3p, mmu-miR-466f-3p, mmu-miR-466g, mmu-miR-466i-3p, mmu-miR-466m-3p, mmu-miR-466o-3p, mmu-miR-467g, mmu-miR-669f-3p
